Hypoplastic Anemia
Homo sapiens, Enrichr library GeDiPNet 2023

Set type: genes associated with a disease
Resource: http://gedipnet.bicnirrh.res.in/

Genes (10):
- CSF2 (colony stimulating factor 2)
- CSF3 (colony stimulating factor 3)
- IFNG (interferon gamma)
- MVK (mevalonate kinase)
- NBN (nibrin)
- PIGA (phosphatidylinositol glycan anchor biosynthesis class A)
- PRF1 (perforin 1)
- SAMD9L (sterile alpha motif domain containing 9 like)
- SBDS (SBDS ribosome maturation factor)
- TERT (telomerase reverse transcriptase)
